tRNA aminoacylation for protein translation
Arabidopsis thaliana, Gene Ontology annotations

The synthesis of aminoacyl tRNA by the formation of an ester bond between the 3'-hydroxyl group of the most 3' adenosine of the tRNA and the alpha carboxylic acid group of an amino acid, to be used in ribosome-mediated polypeptide synthesis.

Identifier: GO:0006418
Parent terms: is a tRNA aminoacylation; part of translation
Child terms with annotated genes: alanyl-tRNA aminoacylation (3); arginyl-tRNA aminoacylation (2); asparaginyl-tRNA aminoacylation (5); aspartyl-tRNA aminoacylation (3); cysteinyl-tRNA aminoacylation (3); glutamyl-tRNA aminoacylation (3); glutaminyl-tRNA aminoacylation (1); glycyl-tRNA aminoacylation (3); histidyl-tRNA aminoacylation (3); isoleucyl-tRNA aminoacylation (2); leucyl-tRNA aminoacylation (2); lysyl-tRNA aminoacylation (2); methionyl-tRNA aminoacylation (2); phenylalanyl-tRNA aminoacylation (3); prolyl-tRNA aminoacylation (3); seryl-tRNA aminoacylation (2); threonyl-tRNA aminoacylation (4); tryptophanyl-tRNA aminoacylation (2); tyrosyl-tRNA aminoacylation (3); valyl-tRNA aminoacylation (3); tRNA aminoacylation for mitochondrial protein translation (5)
Aspect: biological process
Evidence codes: IEA electronic annotation

Genes annotated directly: involved in, IEA (44):
- AT1G09620 (ATP binding/leucine-tRNA ligases/aminoacyl-tRNA ligase)
- AT1G17960 (Threonyl-tRNA synthetase)
- AT1G27160 (valyl-tRNA synthetase / valine-tRNA ligase-like protein)
- AT1G28350 (Nucleotidylyl transferase superfamily protein)
- AT1G29870 (tRNA synthetase class II (G, H, P and S) family protein)
- AT1G29880 (glycyl-tRNA synthetase / glycine-tRNA ligase)
- AT1G66530 (Arginyl-tRNA synthetase, class Ic)
- AT1G68420 (Class II aaRS and biotin synthetases superfamily protein)
- AT2G33840 (Tyrosyl-tRNA synthetase, class Ib, bacterial/mitochondrial)
- AT3G04600 (Nucleotidylyl transferase superfamily protein)
- AT3G23145 (ATP binding / aminoacyl-tRNA ligase/ nucleotide binding protein)
- AT3G30805 (Class II aminoacyl-tRNA and biotin synthetases superfamily protein)
- AT3G56300 (Cysteinyl-tRNA synthetase, class Ia family protein)
- AT3G62120 (Class II aaRS and biotin synthetases superfamily protein)
- AT4G10320 (tRNA synthetase class I (I, L, M and V) family protein)
- AT4G13780 (methionine-tRNA ligase, putative / methionyl-tRNA synthetase, putative / MetRS)
- AT4G26870 (Class II aminoacyl-tRNA and biotin synthetases superfamily protein)
- AT4G31180 (Class II aminoacyl-tRNA and biotin synthetases superfamily protein)
- AT4G33760 (tRNA synthetase class II (D, K and N) family protein)
- AT5G19720 (Ribosomal protein L25/Gln-tRNA synthetase, anti-codon-binding domain-containing protein)
- AT5G26710 (Glutamyl/glutaminyl-tRNA synthetase, class Ic)
- AT5G26830 (Threonyl-tRNA synthetase)
- AT5G27470 (seryl-tRNA synthetase / serine-tRNA ligase)
- AT5G38830 (Cysteinyl-tRNA synthetase, class Ia family protein)
- ATKRS-1 (lysyl-tRNA synthetase 1)
- emb1027 (Arginyl-tRNA synthetase, class Ic)
- EMB2247 (protein EMBRYO DEFECTIVE 2247)
- EMB2369 (tRNA synthetase class I (I, L, M and V) family protein)
- EMB2761 (threonyl-tRNA synthetase, putative / threonine-tRNA ligase)
- EMB2768 (Tyrosyl-tRNA synthetase, class Ib, bacterial/mitochondrial)
- ERS (glutamate tRNA synthetase)
- NS1 (Class II aminoacyl-tRNA and biotin synthetases superfamily protein)
- NS2 (asparaginyl-tRNA synthetase 2)
- OVA1 (methionyl-tRNA synthetase / methionine-tRNA ligase / MetRS (cpMetRS))
- OVA2 (tRNA synthetase class I (I, L, M and V) family protein)
- OVA4 (Nucleotidylyl transferase superfamily protein)
- OVA5 (Lysyl-tRNA synthetase, class II)
- OVA6 (Class II aaRS and biotin synthetases superfamily protein)
- OVA9 (glutamine-tRNA ligase, putative / glutaminyl-tRNA synthetase, putative / GlnRS)
- SRS (Seryl-tRNA synthetase)
- SYCO ARATH (Cysteinyl-tRNA synthetase, class Ia family protein)
- SYNC1 (Class II aminoacyl-tRNA and biotin synthetases superfamily protein)
- SYNC3 (Class II aminoacyl-tRNA and biotin synthetases superfamily protein)
- TWN2 (valyl-tRNA synthetase / valine-tRNA ligase (VALRS))

Further genes annotated to more specific terms (13):
- AT5G10880 (tRNA synthetase-related / tRNA ligase-like protein)
- AT3G30770 (Eukaryotic aspartyl protease family protein)
- AT4G39280 (phenylalanyl-tRNA synthetase, putative / phenylalanine-tRNA ligase)
- EDD1 (glycine-tRNA ligase)
- AT3G58140 (phenylalanyl-tRNA synthetase class IIc family protein)
- AT3G02760 (Class II aaRS and biotin synthetases superfamily protein)
- AT1G72550 (tRNA synthetase beta subunit family protein)
- AT1G18130 (Class II aaRS and biotin synthetases superfamily protein)
- AT3G16565 (threonyl and alanyl tRNA synthetase second additional domain-containing protein)
- ALATS (Alanyl-tRNA synthetase)
- EMB1030 (Alanyl-tRNA synthetase, class IIc)
- AT5G03406 (Class II aaRS and biotin synthetases superfamily protein)
- HRS1
